Organism: Mus musculus
Source: TFLink, small-scale evidence

Targets (12):
- Akr1b7 (aldo-keto reductase family 1, member B7): inferred by curator [TRRUST]; PMID 29087512, 19542321
- Atp6v1e1 (ATPase, H+ transporting, lysosomal V1 subunit E1): inferred by curator [TRRUST]; PMID 21768169, 29087512
- Cpt1a (carnitine palmitoyltransferase 1a, liver): inferred by curator [TRRUST]; PMID 29087512, 12464260
- Cyp2b10 (cytochrome P450, family 2, subfamily b, polypeptide 10): inferred by curator [TRRUST]; PMID 29087512, 25542016, 12571232
- Cyp3a11 (cytochrome P450, family 3, subfamily a, polypeptide 11): inferred by curator [TRRUST]; PMID 11114890, 29087512
- Cyp7a1 (cytochrome P450, family 7, subfamily a, polypeptide 1): inferred by curator [TRRUST]; PMID 16492670, 29087512
- Mcl1 (myeloid cell leukemia sequence 1): inferred by curator [TRRUST]; PMID 16799968, 29087512
- Pck1 (phosphoenolpyruvate carboxykinase 1, cytosolic): inferred by curator [TRRUST]; PMID 29087512, 12464260
- Ppara (peroxisome proliferator activated receptor alpha): inferred by curator [TRRUST]; PMID 19708687, 29087512
- Ppig (peptidyl-prolyl isomerase G (cyclophilin G)): inferred by curator [TRRUST]; PMID 29087512, 12464260
- Sqle (squalene epoxidase): inferred by curator [TRRUST]; PMID 29087512, 12464260
- Thrsp (thyroid hormone responsive): inferred by curator [TRRUST]; PMID 29087512, 20185760

Transcription factor: Nr1i3 (nuclear receptor subfamily 1, group I, member 3)
